ZNF682 (zinc finger protein 682)
Homo sapiens, ChEA3, ARCHS4 co-expression library

Content: the 300 genes whose expression follows the factor's most closely across public RNA-seq samples

Co-expressed genes (300):
TMEM167A, UBE2D3, SRP9, ZNF43, FNBP1L, KCTD9P5, GAD1, SZRD1, CXADR, ENAH, ZNF738, MORF4L1, NXPH1, NUCB1, ATXN7L3, RO60, SDF4, TLN1, MINK1, U2AF2, PPP1R9B, SSBP2, NUDT10, RAB5C, MOGS,
WNK3, PPP6R1, UPF1, RAB1B, APH1A, SOX11, INPPL1, RAB35, TAOK2, DNM2, HNRNPL, SRSF6, ISY1-RAB43, MYH9, CAPNS1, GANAB, MLLT11, BAG6, ZNF708, CHMP4B, SUPT6H, UBE2V2, SH3BP5L, STMN1, MTA2,
RANBP17, GABRA2, N4BP2, ZNF286A, CCDC90B, PRRC2A, NFE2L1, MGAT4B, CENPB, DNAJC5, EIF4E, SLC16A14, ANXA11, NOP9, NELFB, GNB1, ZNF681, CBX5, LASP1, FLII, LAMP1, FAM120A, WDR1, GNB2, AKT1,
HDGF, PTBP2, SOX4, PFN2, WSB1, BLTP2, TMEM259, HDAC2, HELLS, PRKCSH, P4HB, ARHGDIA, CDH2, HNRNPUL1, MSN, HNRNPUL2-BSCL2, SUGT1, TMSB15A, TRAF7, EIF4G1, SUMO1, FBRS, CHPF2, TCF4, LRRC59,
PLEKHM2, EHBP1L1, SBF1, NANOG, ZNF197, NACC1, KLHL7, ZNF702P, ZNF826P, MARCKS, GRINA, PRKACA, TLE5, NREP, AKAP7, RPS6KA4, PHF6, PKN1, PTPA, CIC, KDM5C, OGFR, PRPF19, MTF2, MRPL42,
HMGB1, CTDNEP1, ELF4, IRAK1, MAPK1IP1L, ERF, ZDHHC15, PCDHB2, GNAI2, BTF3L4, SNRNP70, PBX2, INF2, CAPN1, ACTN4, SUB1, ZNF69, CLUH, PKM, NOMO2, ZNF677, LRP10, ZBTB7B, KLHL9, RAD23B,
EEF2, ZNF93, SMG5, ATP1A1, SRSF3, ZFP82, CSNK1G2, ZNF675, RNFT2, DVL1, HAUS1, MFN2, ARF3, ZDHHC5, PCNX3, SEPTIN9, SLC4A2, PNPLA6, SCAF1, ZNF598, KHNYN, YKT6, PLXNB2, TERF1, SBNO2,
ZNF480, ERGIC1, CALM2, INTS1, ZNF883, TRIM25, ANXA6, ZNF91, RAPGEF1, SEC61A1, TFE3, NIBAN2, ZC3H7B, CDC42BPB, FLNA, ZFP42, ZNF253, SLC39A7, SART1, MMS22L, ZNF713, PIEZO1, MARCHF6, MAPKAPK2, DPYSL2,
WDTC1, NAE1, ACTR6, ZNF865, ARHGEF2, RBM4B, FAM110B, PES1, ZNF570, SRSF12, MYO1C, TBC1D9B, PPP3R1, MAP7D1, ANKRD52, ANAPC2, CSRP2, HIRA, MPRIP, ZNF254, SNRPE, TAGLN2, UBE2Z, CERS2, ATAT1,
ABHD17A, CLCN7, HDLBP, CARM1, ZNF426, DAZAP1, UBTF, PSMD3, ZNF138, SKI, SUN2, REXO1, PICALM, CANT1, CALR, BTBD2, PPP1R12C, ESYT1, UNC5D, PACSIN2, PPP1R18, STAT6, SND1, KIF1C, ZMIZ2,
NUDCD2, GSTA4, TNFRSF1A, OAZ1, ZNF814, DAAM1, SKP1, MARK2, PGAP1, GRK2, BAG4, ZNF486, GSK3A, SCRIB, MAZ, SMARCD2, ZNF891, ZMYM5, RPL23AP42, MAP2K2, BNIP3P17, IGF2R, TMED9, NR6A1, ZNF793,
ACTN1, GIPC1, CLPTM1, PCDHA10, ZNF626, GCN1, ESYT2, FURIN, CMTR1, SUMO2, ARAP1, CSK, DCAF15, CCDC138, ESRRA, KLF16, CENPK, ACIN1, FKBP3, KLF13, PCDHA9, FGF13, LSM5, GLYR1, TMSB15B
